Epiphyseal deformities of tubular bones
Homo sapiens, Human Phenotype Ontology gene annotations

Identifier: HP:0003053
Parent terms: is a Abnormal epiphysis morphology
Child terms with annotated genes: Flattened, squared-off epiphyses of tubular bones (1)

Genes with this phenotype in their diseases (2):
- GALNS (galactosamine (N-acetyl)-6-sulfatase): mucopolysaccharidosis type 4A (OMIM:253000)
- GLB1 (galactosidase beta 1): mucopolysaccharidosis type 4B (OMIM:253010)

Further genes annotated to more specific terms (1):
- COL2A1 (collagen type II alpha 1 chain)
